heme oxidation
Homo sapiens, Gene Ontology annotations

The chemical reactions and pathways resulting in the loss of electrons from one or more atoms in heme.

Identifier: GO:0006788
Synonyms: haem oxidation
Parent terms: is a heme metabolic process; part of porphyrin-containing compound catabolic process
Aspect: biological process
Evidence codes: IBA biological aspect of ancestor; IDA direct assay; IEA electronic annotation

Genes annotated directly (2):
- HMOX1 (heme oxygenase 1): involved in, IDA PMID:17915953; IEA; IBA
- HMOX2 (heme oxygenase 2): involved in, IEA; IBA
